Organism: Mus musculus
Source: MSigDB 2026.2.Mm, GO biological process

Members (5):
- Esm1 (endothelial cell-specific molecule 1)
- Macc1 (metastasis associated in colon cancer 1)
- Adamts12 (ADAM metallopeptidase with thrombospondin type 1 motif 12)
- Ptpn1 (protein tyrosine phosphatase, non-receptor type 1)
- Ptpn2 (protein tyrosine phosphatase, non-receptor type 2)

Gene list: GOBP_REGULATION_OF_HEPATOCYTE_GROWTH_FACTOR_RECEPTOR_SIGNALING_PATHWAY
regulation of hepatocyte growth factor receptor signaling pathway
Exact source: GO:1902202
